oocytes lack nucleus
Caenorhabditis elegans, WormBase phenotype annotations

Haploid female germ cells (oocytes) lack a nucleus.

Identifier: WBPhenotype:0001956
Parent terms: is a oogenesis variant; is a oocyte morphology variant

Genes whose perturbation gives this phenotype (119):
- mrps-10 (Small ribosomal subunit protein uS10m): (RNAi) WBPaper00038381
- rpl-4 (Large ribosomal subunit protein uL4): (RNAi) WBPaper00038381
- ani-2 (Anillin-like protein 2): (RNAi) WBPaper00038381
- vha-19 (V-type proton ATPase subunit S1): (RNAi) WBPaper00038381
- pes-8 (Patterned Expression Site): (RNAi) WBPaper00038381
- hrpr-1 (RRM domain-containing protein): (RNAi) WBPaper00038381
- vha-10 (putative V-type proton ATPase subunit G): (RNAi) WBPaper00038381
- atp-1 (ATP synthase subunit alpha, mitochondrial): (RNAi) WBPaper00038381
- pbs-5 (Proteasome subunit pbs-5): (RNAi) WBPaper00038381
- ccm-3 (Programmed cell death protein 10 homolog): (RNAi) WBPaper00038381
- pbs-1 (Proteasome subunit beta): (RNAi) WBPaper00038381
- kdp-1 (KASH (Klarsicht/ANC-1/Syne Homology) Domain Protein): (RNAi) WBPaper00038381
- rpn-7 (26S proteasome non-ATPase regulatory subunit 6): (RNAi) WBPaper00038381
- kin-19 (Casein kinase I isoform alpha): (RNAi) WBPaper00038381
- pat-4 (Integrin-linked protein kinase homolog pat-4): (RNAi) WBPaper00038381
- pcf-11 (CID domain-containing protein;Polyadenylation and cleavage factor homolog 11): (RNAi) WBPaper00038381
- wee-1.3 (Membrane-associated tyrosine- and threonine-specific cdc2-inhibitory kinase wee-1.3): (RNAi) WBPaper00038381
- ran-2 (Ran GTPase-activating protein 2): (RNAi) WBPaper00038381
- uba-1 (E1 ubiquitin-activating enzyme): (RNAi) WBPaper00038381
- sec-24.1 (Protein transport protein Sec24C): (RNAi) WBPaper00038381
- rpt-1 (26S proteasome regulatory subunit 7): (RNAi) WBPaper00038381
- vha-1 (V-type proton ATPase 16 kDa proteolipid subunit c 1): (RNAi) WBPaper00038381
- F01G10.9 (aECM cysteine-cradle domain-containing protein): (RNAi) WBPaper00038381
- C37C3.2 (Eukaryotic translation initiation factor 5): (RNAi) WBPaper00038381
- hsp-4 (Endoplasmic reticulum chaperone BiP homolog;Heat shock 70 kDa protein D): (RNAi) WBPaper00038381
- ccf-1 (CCR4-NOT transcription complex subunit 7): (RNAi) WBPaper00038381
- tba-1 (Tubulin alpha chain): (RNAi) WBPaper00038381
- pat-10 (EF-hand domain-containing protein): (RNAi) WBPaper00038381
- pas-5 (Proteasome subunit alpha type-5): (RNAi) WBPaper00038381
- efr-3 (Protein EFR3 homolog): (RNAi) WBPaper00038381
- vha-13 (V-type proton ATPase catalytic subunit A): (RNAi) WBPaper00038381
- orai-1 (Protein orai): (RNAi) WBPaper00038381
- F59C6.12 (UPF0598 protein F59C6.12): (RNAi) WBPaper00038381
- aos-1 (SUMO-activating enzyme subunit aos-1): (RNAi) WBPaper00038381
- perm-5 (PERMeable eggshell): (RNAi) WBPaper00038381
- sec-12 (WD_REPEATS_REGION domain-containing protein): (RNAi) WBPaper00038381
- rpn-6.1 (putative 26S proteasome regulatory subunit rpn-6.1): (RNAi) WBPaper00038381
- atp-3 (Oligomycin sensitivity conferral protein): (RNAi) WBPaper00038381
- atad-3 (ATPase family AAA domain-containing protein 3): (RNAi) WBPaper00038381
- rpt-3 (putative 26S proteasome regulatory subunit 6B): (RNAi) WBPaper00038381
- F21D5.7 (Signal recognition particle 54 kDa protein): (RNAi) WBPaper00038381
- ppk-1 (PIPK domain-containing protein): (RNAi) WBPaper00038381
- ran-1 (GTP-binding nuclear protein ran-1): (RNAi) WBPaper00038381
- egl-45 (Eukaryotic translation initiation factor 3 subunit A): (RNAi) WBPaper00038381
- atp-4 (ATP synthase-coupling factor 6, mitochondrial): (RNAi) WBPaper00038381
- rpt-4 (putative 26S proteasome regulatory subunit 10B): (RNAi) WBPaper00038381
- pas-6 (Proteasome subunit alpha type-1): (RNAi) WBPaper00038381
- mup-2 (Troponin T): (RNAi) WBPaper00038381
- vha-12 (V-type proton ATPase subunit B 1): (RNAi) WBPaper00038381
- paa-1 (putative serine/threonine-protein phosphatase PP2A regulatory subunit): (RNAi) WBPaper00038381
- rpl-11.1 (Large ribosomal subunit protein uL5A): (RNAi) WBPaper00038381
- kin-18 (Serine/threonine-protein kinase SULU): (RNAi) WBPaper00038381
- vha-2 (V-type proton ATPase 16 kDa proteolipid subunit c 3): (RNAi) WBPaper00038381
- spcs-2 (Signal peptidase complex subunit 2): (RNAi) WBPaper00038381
- F49C12.12 (DUF1648 domain-containing protein;Ribonuclease kappa): (RNAi) WBPaper00038381
- rpn-3 (26S proteasome non-ATPase regulatory subunit 3): (RNAi) WBPaper00038381
- cct-7 (T-complex protein 1 subunit eta): (RNAi) WBPaper00038381
- D1007.20 (ncRNA): (RNAi) WBPaper00038381
- kars-1 (Lysine--tRNA ligase): (RNAi) WBPaper00038381
- ostd-1 (Dolichyl-diphosphooligosaccharide--protein glycosyltransferase subunit 2): (RNAi) WBPaper00038381
- erfa-3 (GTP-eEF1A C-terminal domain-containing protein;Tr-type G domain-containing protein): (RNAi) WBPaper00038381
- cct-8 (CCT-theta;T-complex protein 1 subunit theta): (RNAi) WBPaper00038381
- hmgs-1 (Hydroxymethylglutaryl-CoA synthase): (RNAi) WBPaper00038381
- lin-3 (EGF-like domain-containing protein;Protein lin-3): (RNAi) WBPaper00038381
- rpn-2 (26S proteasome non-ATPase regulatory subunit 1): (RNAi) WBPaper00038381
- ubq-1 (Ubiquitin-related): (RNAi) WBPaper00038381
- erm-1 (Moesin/ezrin/radixin homolog 1): (RNAi) WBPaper00038381
- lin-45 (Raf homolog serine/threonine-protein kinase): (RNAi) WBPaper00038381
- C47G2.3 (Mitochondrial import inner membrane translocase subunit tim-22): (RNAi) WBPaper00038381
- sec-61.A (Translocon Sec61/SecY plug domain-containing protein): (RNAi) WBPaper00038381
- dlc-1 (Dynein light chain 1, cytoplasmic): (RNAi) WBPaper00038381
- copd-1 (putative coatomer subunit delta): (RNAi) WBPaper00038381
- noca-1 (Non-centrosomal microtubule array protein 1): (RNAi) WBPaper00038381
- hmgr-1 (3-hydroxy-3-methylglutaryl coenzyme A reductase): (RNAi) WBPaper00038381
- apb-1 (AP complex subunit beta): (RNAi) WBPaper00038381
- imb-3 (Importin N-terminal domain-containing protein): (RNAi) WBPaper00038381
- tomm-40 (Mitochondrial import receptor subunit TOM40 homolog): (RNAi) WBPaper00038381
- ykt-6 (synaptobrevin family protein): (RNAi) WBPaper00038381
- pat-3 (Integrin beta pat-3): (RNAi) WBPaper00038381
- vha-14 (V-type proton ATPase subunit D): (RNAi) WBPaper00038381
- cct-2 (T-complex protein 1 subunit beta): (RNAi) WBPaper00038381
- tads-1 (Replication termination factor 2): (RNAi) WBPaper00038381
- B0041.9 (ncRNA): (RNAi) WBPaper00038381
- pars-1 (proline--tRNA ligase): (RNAi) WBPaper00038381
- lin-41 (Protein lin-41): (RNAi) WBPaper00038381
- cap-1 (F-actin-capping protein subunit alpha): (RNAi) WBPaper00038381
- rps-24 (Small ribosomal subunit protein eS24): (RNAi) WBPaper00038381
- Y57E12AL.6 (uncharacterized protein): (RNAi) WBPaper00038381
- ttr-14 (Transthyretin-like family protein): (RNAi) WBPaper00038381
- rpt-5 (26S protease regulatory subunit 6A): (RNAi) WBPaper00038381
- chc-1 (putative clathrin heavy chain 1): (RNAi) WBPaper00038381
- let-754 (Adenylate kinase): (RNAi) WBPaper00038381
- rga-3 (Rho-GAP domain-containing protein): (RNAi) WBPaper00038381
- plc-1 (1-phosphatidylinositol 4,5-bisphosphate phosphodiesterase epsilon-1;Phosphoinositide phospholipase C): (RNAi) WBPaper00038381
- nud-1 (Nuclear migration protein nudC): (RNAi) WBPaper00038381
- pbs-2 (Proteasome subunit beta): (RNAi) WBPaper00038381
- atln-1 (GB1/RHD3-type G domain-containing protein): (RNAi) WBPaper00038381
- sar-1 (Small COPII coat GTPase SAR1): (RNAi) WBPaper00038381
- vha-8 (V-type proton ATPase subunit E): (RNAi) WBPaper00038381
- pas-3 (Proteasome subunit alpha type-4): (RNAi) WBPaper00038381
- ndub-10 (NADH dehydrogenase): (RNAi) WBPaper00038381
- let-607 (CREB-H transcription factor homolog let-607): (RNAi) WBPaper00038381
- dyn-1 (Dynamin): (RNAi) WBPaper00038381
- vha-16 (V-type proton ATPase subunit): (RNAi) WBPaper00038381
- cct-4 (T-complex protein 1 subunit delta): (RNAi) WBPaper00038381
- asb-1 (ATP synthase F(0) complex subunit B1, mitochondrial): (RNAi) WBPaper00038381
- E03H4.8 (COPA/B second beta-propeller domain-containing protein): (RNAi) WBPaper00038381
- T07A9.14 (Small ribosomal subunit protein eS24): (RNAi) WBPaper00038381
- tbg-1 (Tubulin gamma chain): (RNAi) WBPaper00038381
- fars-1 (phenylalanine--tRNA ligase): (RNAi) WBPaper00038381
- vha-4 (V-type proton ATPase 21 kDa proteolipid subunit c''): (RNAi) WBPaper00038381
- mdt-15 (Mediator of RNA polymerase II transcription subunit 15): (RNAi) WBPaper00038381
- spcs-3 (Signal peptidase complex subunit 3): (RNAi) WBPaper00038381
- timm-23 (Mitochondrial import inner membrane translocase subunit TIM23): (RNAi) WBPaper00038381
- rpl-21 (Large ribosomal subunit protein eL21): (RNAi) WBPaper00038381
- rpn-1 (26S proteasome non-ATPase regulatory subunit 2): (RNAi) WBPaper00038381
- arf-1 (ADP-ribosylation factor 1-like 2): (RNAi) WBPaper00038381
- rps-2 (Small ribosomal subunit protein uS5): (RNAi) WBPaper00038381
- T05H4.11 (DUF4706 domain-containing protein): (RNAi) WBPaper00038381
